Organism: Mus musculus
Source: DIANA-TarBase v9

Targets supported by HITS-CLIP (2):
- Carmil1 (capping protein regulator and myosin 1 linker 1)
- Srsf6 (serine and arginine-rich splicing factor 6)

microRNA: mmu-miR-6403
